Organism: Homo sapiens
Source: Rat Genome Database Pathway Ontology annotations
Evidence codes: IDA direct assay; IEA electronic annotation; ISO sequence orthology; ISS sequence or structural similarity; TAS traceable author statement

Genes annotated directly (21):
- TFPI (tissue factor pathway inhibitor): TAS PMID:12787532; TAS PMID:26018600; IEA from KEGG
- F12 (coagulation factor XII): TAS PMID:12787532; TAS PMID:26018600; IEA from KEGG; 1 more
- F8 (coagulation factor VIII): IDA PMID:7721754; TAS PMID:12787532; TAS PMID:26018600; 2 more
- FGA (fibrinogen alpha chain): TAS PMID:16102057; IEA from KEGG
- F13B (coagulation factor XIII B chain): TAS PMID:16102057; IEA from KEGG
- PROZ (protein Z, vitamin K dependent plasma glycoprotein): TAS PMID:23690629
- F9 (coagulation factor IX): TAS PMID:12356487; TAS PMID:12787532; TAS PMID:26018600; 2 more
- F3 (coagulation factor III, tissue factor): TAS PMID:12787532; TAS PMID:26018600; IEA from KEGG
- PROC (protein C, inactivator of coagulation factors Va and VIIIa): TAS PMID:12787532; IEA from KEGG
- F2 (coagulation factor II, thrombin): TAS PMID:12787532; TAS PMID:26018600; IEA from KEGG; 2 more
- F7 (coagulation factor VII): TAS PMID:12356487; TAS PMID:12787532; TAS PMID:26018600; 2 more
- F5 (coagulation factor V): TAS PMID:12787532; TAS PMID:15147718; TAS PMID:26018600; 2 more
- FGG (fibrinogen gamma chain): TAS PMID:16102057; IEA from KEGG
- FGB (fibrinogen beta chain): TAS PMID:16102057; IEA from KEGG
- APOH (apolipoprotein H): TAS PMID:15507263
- F11 (coagulation factor XI): TAS PMID:12787532; TAS PMID:26018600; IEA from KEGG; 1 more
- SERPINA10 (serpin family A member 10): TAS PMID:23690629
- SERPING1 (serpin family G member 1): TAS PMID:12787532; TAS PMID:26018600; IEA from KEGG
- F10 (coagulation factor X): TAS PMID:12356487; TAS PMID:12787532; TAS PMID:26018600; 2 more
- F13A1 (coagulation factor XIII A chain): TAS PMID:16102057; IEA from KEGG
- SERPINC1 (serpin family C member 1): TAS PMID:12787532; IEA from KEGG

Genes annotated directly: IEA from KEGG (51):
- C9 (complement C9)
- THBD (thrombomodulin)
- F2R (coagulation factor II thrombin receptor)
- CD59 (CD59 molecule (CD59 blood group))
- CFH (complement factor H)
- BDKRB1 (bradykinin receptor B1)
- C3 (complement C3)
- PLAUR (plasminogen activator, urokinase receptor)
- CD46 (CD46 molecule)
- BDKRB2 (bradykinin receptor B2)
- SERPINF2 (serpin family F member 2)
- VWF (von Willebrand factor)
- C4BPB (complement component 4 binding protein beta)
- CD55 (CD55 molecule (Cromer blood group))
- C7 (complement C7)
- MBL2 (mannose binding lectin 2)
- C2 (complement C2)
- C4A (complement C4A (Chido/Rodgers blood group))
- PLAT (plasminogen activator, tissue type)
- CR1 (complement C3b/C4b receptor 1 (Knops blood group))
- SERPINA5 (serpin family A member 5)
- MASP2 (MBL associated serine protease 2)
- KLKB1 (kallikrein B1)
- C6 (complement C6)
- C4BPA (complement component 4 binding protein alpha)
- A2M (alpha-2-macroglobulin)
- C1QB (complement C1q B chain)
- C1R (complement C1r)
- PROS1 (protein S)
- C5AR1 (complement C5a receptor 1)
- MASP1 (MBL associated serine protease 1)
- C5 (complement C5)
- CPB2 (carboxypeptidase B2)
- C1QA (complement C1q A chain)
- C8G (complement C8 gamma chain)
- CFB (complement factor B)
- SERPINA1 (serpin family A member 1)
- CFI (complement factor I)
- SERPINE1 (serpin family E member 1)
- KNG1 (kininogen 1)
- PLG (plasminogen)
- SERPIND1 (serpin family D member 1)
- CFD (complement factor D)
- C3AR1 (complement C3a receptor 1)
- C8B (complement C8 beta chain)
- C8A (complement C8 alpha chain)
- C4B (complement C4B (Chido/Rodgers blood group))
- C1QC (complement C1q C chain)
- PLAU (plasminogen activator, urokinase)
- C1S (complement C1s)
- CR2 (complement C3d receptor 2)

Pathway: coagulation cascade pathway
The coagulation cascade is the series of events proceeding via the tissue factor (extrinsic) or the contact activation (intrinsic) pathway and converging in the formation of fibrin clots. Several anticoagulation systems are in place to modulate the pathway. The coagulation cascade and the complement pathway of immune responses are connected in a cross talk.
Identifier: PW:0000474
Parent terms: part of hemostasis pathway
